GO term: intermediate filament cytoskeleton
Species: Macaca mulatta
Database: Gene Ontology annotations
Description: Cytoskeletal structure made from intermediate filaments, typically organized in the cytosol as an extended system that stretches from the nuclear envelope to the plasma membrane. Some intermediate filaments run parallel to the cell surface, while others traverse the cytosol; together they form an internal framework that helps support the shape and resilience of the cell.
Identifier: GO:0045111
Parent terms: is a cytoskeleton
Child terms with annotated genes: intermediate filament (107); neurofilament cytoskeleton (3); postsynaptic intermediate filament cytoskeleton (4); presynaptic intermediate filament cytoskeleton (2)
Aspect: cellular component
Evidence codes: IEA electronic annotation

Genes annotated directly: located in, IEA (29):
VIM PRKCE NEFM KATNAL2 SYNE2 SESTD1 GFAP DST KRT19 NEFL EVPL KRT84 ZBTB35 PADI6 ZNF774 PLEC CARMIL2 DES TTC4 DISC1 NES S100A9 SYNM KRT36 KRT80
INA PKN2 KRT4 S100A8

Further genes annotated to more specific terms (94):
RAD51, KRT24, LOC697700, A0A5F8AMX2, UPP2, KRT73, F7GPG9, KRT13, KRT35, KRT25, MNS1, KRT82, LMNB1, GPER1, KRT26, LOC703194, SYNC, DSP, KRT2, KRT27, LOC106994039, LOC697511, KRT74, LMNTD2, SACK1H,
LOC703076, A0A5F7ZHW8, LOC706063, KRT71, LOC706390, F7GUQ6, LOC711182, KRT1, KRT8, KRT40, CSNK1A1, KRT28, LOC722102, KRT75, SLC1A4, KRT3, LOC718983, KRT20, KRT10, LOC711261, KRT23, KRT79, KRT9, NARF, LOC718942,
KRT16, KRT5, KRT72, KRT12, LOC703872, LOC106995808, KRT18, JUP, NAV2, KRT78, BFSP2, EIF6, LOC100424162, CLDN11, PRPH, KRT85, KRTAP29-1, BFSP1, LOC704989, NDEL1, LOC702672, LOC706173, BBLN, TLK2, KRT32,
FBF1, LOC705939, LOC106992334, A0A5F7ZC49, KRT86, PPL, LDLRAP1, TCHP, GJA1, NEFH, MACF1, KRT37, LMNA, KRT33A, KRT76, KRT39, LOC106992352, KRTAP4-1, KRT7
